ZIC2 (Zic family zinc finger 2)
Homo sapiens, ChEA3 tissue library, upper GI

Content: genes co-expressed with the factor in samples of this tissue

Co-expressed genes (300):
RP11-665C16.9, HNRNPLP2, HMGN2P3, RP11-101E3.5, GJD3, NRGN, RP11-805F19.4, LGMNP1, GUCA1B, EEF1A1P38, ACTN4P1, RP11-173E2.1, MPRIPP1, RHOQP3, CYP2D8P, RAP2CP1, SPATA31F1, NUS1P3, OR13D1, FSHR, AC104131.1, ZNF768, RP11-295K3.1, P2RY12, RPS13P2,
CTD-2545G14.7, RP11-343C2.11, KBTBD4, AP000563.2, FAM120A2P, RCC2P4, SLC9A3P2, VAX2, HOXD11, FASTKD5, NEK2P4, TEX19, CCT5, SSU72L2, FOXO3B, XRCC6P2, HOXD13, SSU72L5, HIRA, TMEM63C, EIF3B, HMX1, RP11-244F12.1, CCT5P2, GJA3,
POTEF, RP11-295B17.6, CCT6A, RP11-989E6.13, YBX1P2, AL021546.6, HOXC10, SSTR5, GGT1, IQCJ-SCHIP1, TEAD4, HNRNPA3P12, HAUS6P1, YWHAZP2, KRT8P14, LMNB1, ULBP3, EIF5A, HNRNPA3P10, ANXA2P1, YWHAG, VOPP1, XRCC6P5, RP11-262H14.5, KRT9,
NECAB2, SNRPFP1, ALX4, RANP6, SERPINA5, EIF4A1P7, GAPDHP58, DUSP5P1, LHX3, TLX1, EGFR, RP11-146E13.5, ACTL8, HNRNPA1P8, HSPD1P5, YWHAZP4, FOXM1, ACTBP1, PKMP5, PAX7, SCDP1, TIGD3, SCD, FIBCD1, CDC25B,
TSSK6, CAV1, ABHD17AP4, MCM7, RP5-961K14.1, SLC25A5P5, RPUSD1, AHCY, KLK14, SRP9P1, FSCN1, RP11-447H19.1, PDIA3, OR2AG2, CHMP4B, EEF1A1P16, UBQLN4P1, HOXD12, KRT8P13, HSPE1P3, CHCHD2P8, PLK1, ELF4, GAPDHP38, GAPDHP65,
RP11-603B24.2, COL17A1, GAPDHP69, MYBL2, SPANXC, ACTBP2, RANP1, AC097711.1, HMGA1P1, GEMIN8P4, PSPHP1, FAM201B, KRT8P48, C1QL4, EIF5AP4, HNRNPA3P1, NUCLEOLIN, SAPCD2, SETP14, KRT8P7, SLC7A5, RP11-216L13.21, FAM53A, ANXA2P3, RP11-61N20.3,
HPS6, RP11-540B6.2, PKM, RPL7AP58, YBX1, VAV2, TPD52L2, KRT74, NRG1, PSME2P2, RPL7A, CHCHD2P2, KLK9, PXN, PPIAP9, CDH3, ALG1L6P, CSE1L, SENP3-EIF4A1, KRT8P18, RP11-500M8.7, CRYBB2, ACTG1P11, ACTG1P2, ERF,
MSN, LPCAT1, PRPS1P2, ESPNL, PFN1, TSSK5P, NCAPD2, EIF4A1P10, SLC3A2, SPANXA1, SPANXA2, RP4-641G12.4, ENO1P4, RP11-630I5.1, BST2, IRAK1, HSPD1, POTEKP, KPNA2, SLC39A1, CD5, MTX1LP, HTR6, LHX6, CTD-2033A16.2,
POLD2P1, WNT3A, P2RX5, ACTG1P19, PSPH, GAPDHP29, RANGAP1, EEF1A1P26, PRNP, HNRNPA1P26, HNRNPKP1, RP11-69M1.3, KCNMB3P1, TUBB2BP1, NSUN2, RP11-815J4.7, CTD-2313D3.1, CHCHD2, HDGF, KCNJ5-AS1, AC255361.1, PADI3, ITGA6, CCT3, ACTG1P15,
HOXC9, AJUBA, RP11-5P18.10, XRCC6, SNX5P1, UCN2, SH2D2A, EMX1, TOMM34, RPSAP76, HSPE1-MOB4, VIT, ARTN, ARPC1B, GAPDHP21, EIF4H, RPL4P1, RBMXP2, TARS1, SCRN1, ABHD6, MTSS2, RP11-571M6.15, DOLK, HNRNPA1P28,
SUMF2, LAMA5, HOXC13, PPT1, CTC-512J14.7, F8A2, EIF4A1, EN1, GLUD1, DHX9P1, TIMCCP1, AKAP3, OXCT2, KLK6, FPR3, WNT7B, GOT2, DARS2, RPL13P, INHA, NSMF, ISG15, ARF3, G6PD, NOLC1,
SLC7A8, MMP14, RP11-9L18.2, ZNF572, AC078899.1, AC018641.7, FAM81A, CTC-308K20.3, GARS1, FERMT1, KRT8P8, KRT17P3, ANKRD63, HK2P1, KRT18P28, CEP55, ACTG1P24, ANLN, TPI1P2, GPC1, SLC36A1, RFWD3, BNIP3P11, HMGA1P8, CCT7
